body elongation retracted WBPhenotype:0001521
Caenorhabditis elegans, WormEnrichr library Phenotypes WormBase 2018

Set type: genes associated with a phenotype

Genes (12):
21ur-6759, 21ur-6217, Y57G11C.t1, spon-1, 21ur-2256, 21ur-12336, apr-1, 21ur-14503, 21ur-7052, eps-8, 21ur-2705, 21ur-9109
